mmu00903 Limonene and pinene degradation
Mus musculus, miEAA, miRWalk Pathways mature

microRNAs (9):
- mmu-miR-34b-5p
- mmu-miR-301b-3p
- mmu-miR-9-5p
- mmu-miR-181a-5p
- mmu-miR-362-5p
- mmu-miR-19b-3p
- mmu-miR-324-3p
- mmu-miR-149-5p
- mmu-miR-758-3p
